3-methyl-2-oxobutanoate hydroxymethyltransferase activity
Schizosaccharomyces pombe, Gene Ontology annotations

Catalysis of the reaction: 5,10-methylenetetrahydrofolate + 3-methyl-2-oxobutanoate = tetrahydrofolate + 2-dehydropantoate.

Identifier: GO:0003864
Parent terms: is a hydroxymethyl-, formyl- and related transferase activity
Aspect: molecular function
Evidence codes: IBA biological aspect of ancestor; IEA electronic annotation

Genes annotated directly (1):
- ecm31 (3-methyl-2-oxobutanoatehydroxymethyltransferase): enables, IEA; IBA
